# CHORDC1

Organism: Homo sapiens
Source: miEAA, NPInter precursor

microRNAs (3):
hsa-mir-137, hsa-mir-32, hsa-mir-411
